Organism: Homo sapiens
Source: DGIdb

Targets (12):
- ALPL (alkaline phosphatase, biomineralization associated): DTC
- APAF1 (apoptotic peptidase activating factor 1): DTC
- APEX1 (apurinic/apyrimidinic endodeoxyribonuclease 1): DTC
- AR (androgen receptor): DTC
- ATXN2 (ataxin 2): DTC
- BAZ2B (bromodomain adjacent to zinc finger domain 2B): DTC
- GFER (growth factor, augmenter of liver regeneration): DTC
- IDH1 (isocitrate dehydrogenase (NADP(+)) 1): DTC
- L3MBTL1 (L3MBTL histone methyl-lysine binding protein 1): DTC
- NFE2L2 (NFE2 like bZIP transcription factor 2): DTC
- POLH (DNA polymerase eta): DTC
- WRN (WRN RecQ like helicase): DTC

Compound: GNF-PF-3148
